Organism: Homo sapiens
Source: Biocyc, Enrichment Map gene sets

Genes (2):
TYW1, TYW3

Pathway: 7-(3-amino-3-carboxypropyl)-wyosine biosynthesis
Identifier: PWY-7286
